Organism: Xenopus tropicalis
Source: Alliance of Genome Resources disease annotations
Evidence codes: IEA electronic annotation

Associated genes (2):
- slc3a2 (solute carrier family 3 (amino acid transporter heavy chain), member 2): marker via orthology, IEA based on SLC3A2 (Hsa)
- slc7a5 (solute carrier family 7 member 5): marker via orthology, IEA based on SLC7A5 (Hsa)

Disease: lung pleomorphic carcinoma
A pleomorphic carcinoma that is characterized by the presence of malignant glandular or squamous cells associated with malignant giant and spindle cells and that is located in the lung.
Identifier: DOID:0080899
Parent terms: is a lung carcinoma; is a pleomorphic carcinoma
